Organism: Homo sapiens
Source: miEAA, NPInter mature

microRNAs (55):
- hsa-miR-181a-3p
- hsa-miR-373-3p
- hsa-miR-302a-3p
- hsa-miR-520d-3p
- hsa-miR-200a-3p
- hsa-miR-302d-3p
- hsa-miR-302e
- hsa-miR-636
- hsa-miR-421
- hsa-miR-765
- hsa-miR-181d-5p
- hsa-miR-302c-3p
- hsa-miR-382-3p
- hsa-miR-527
- hsa-miR-5590-3p
- hsa-miR-20a-3p
- hsa-miR-9-3p
- hsa-miR-33b-3p
- hsa-miR-142-3p
- hsa-miR-1271-5p
- hsa-miR-181c-3p
- hsa-miR-526b-3p
- hsa-miR-509-3p
- hsa-miR-31-3p
- hsa-miR-3188
- hsa-miR-518a-3p
- hsa-miR-520b-3p
- hsa-miR-185-3p
- hsa-miR-548t-5p
- hsa-miR-520e-3p
- hsa-miR-106b-3p
- hsa-miR-17-3p
- hsa-miR-3191-3p
- hsa-miR-141-3p
- hsa-miR-372-3p
- hsa-miR-33a-3p
- hsa-miR-4262
- hsa-miR-520f-3p
- hsa-miR-498-5p
- hsa-miR-20b-3p
- hsa-miR-96-3p
- hsa-miR-4316
- hsa-miR-302b-3p
- hsa-miR-520c-3p
- hsa-miR-182-3p
- hsa-miR-93-3p
- hsa-miR-181b-5p
- hsa-miR-520a-3p
- hsa-miR-1256
- hsa-miR-106a-3p
- hsa-miR-646
- hsa-miR-509-3-5p
- hsa-miR-377-3p
- hsa-miR-340-3p
- hsa-miR-519d-3p

microRNA set: TNS1
